Melanocyte Role in Skin Aging
Homo sapiens, Enrichr library Elsevier Pathway Collection

Set type: genes taking part in a curated pathway
Resource: http://www.transgene.ru/disease-pathways/

Genes (17):
- APEX1 (apurinic/apyrimidinic endodeoxyribonuclease 1)
- BCL2 (BCL2 apoptosis regulator)
- BIRC5 (baculoviral IAP repeat containing 5)
- BIRC7 (baculoviral IAP repeat containing 7)
- CASP9 (caspase 9)
- CREB1 (cAMP responsive element binding protein 1)
- CREBBP (CREB binding lysine acetyltransferase)
- GNAS (GNAS complex locus)
- HIF1A (hypoxia inducible factor 1 subunit alpha)
- MC1R (melanocortin 1 receptor)
- MCL1 (MCL1 apoptosis regulator, BCL2 family member)
- MITF (melanocyte inducing transcription factor)
- POMC (proopiomelanocortin)
- TP53 (tumor protein p53)
- TXN (thioredoxin)
- TYR (tyrosinase)
- TYRP1 (tyrosinase related protein 1)
